L-Sorbose 1P (HMDB06797)
Homo sapiens, Enrichr library HMDB Metabolites

Set type: enzymes and proteins linked to a metabolite
Resource: http://www.hmdb.ca/downloads

Genes (96):
AGAB, AGAV, ANLN, ASCF, BGLF, CELC, CHBA, CHBB, CMTA, CMTB, CRR, EF0080, EF0081, FRUA, FRUB, FRVA, FRVB, FRWB, FRWD, FRYA, FRYB, GATB, GLVB, GLVC, HRSA,
LICB, MALX, MANL, MANX, MNGA, MTLA, MTLF, MURP, NAGE, PTHA, PTIB, PTS, PTS10A, PTS11A, PTS11BC, PTS12BCA, PTS15A, PTS15B, PTS16ABC, PTS17A, PTS18CBA, PTS19A, PTS19B, PTS1BCA, PTS20A,
PTS20B, PTS21A, PTS22CBA, PTS23A, PTS23B, PTS24BCA, PTS25B, PTS27BCA, PTS28ABC, PTS2A, PTS2CB, PTS30BCA, PTS31A, PTS31BC, PTS32A, PTS32BC, PTS33BCA, PTS34B, PTS35A, PTS35B, PTS36A, PTS36B, PTS37A, PTS37BC, PTS37C,
PTS38A, PTS38BC, PTS4ABC, PTS5ABC, PTS9AB, PTSA, PTSG, PTSN, QRSL1, SGAB, SGCA, SGCB, SRLB, SRLE, TAGT, TREB, ULAB, ULAC, YADI, YPDD, YPDH
